GO term: dATP diphosphatase activity
Species: Macaca mulatta
Database: Gene Ontology annotations
Description: Catalysis of the reaction: dATP + H2O = dAMP + H+ + diphosphate.
Identifier: GO:0008828
Synonyms: 2-hydroxy-(d)ATP pyrophosphatase activity; 2-hydroxy-(deoxy)adenosine-triphosphate pyrophosphatase activity; dATP pyrophosphohydrolase activity
Parent terms: is a nucleoside triphosphate diphosphatase activity
Aspect: molecular function
Evidence codes: IEA electronic annotation

Genes annotated directly (1):
- NUDT1 (nudix hydrolase 1): enables, IEA
